GO term: sulfate:chloride antiporter activity
Species: Sus scrofa
Database: Gene Ontology annotations
Description: Enables the transfer of a solute or solutes from one side of a membrane to the other according to the reaction: chloride(in) + sulfate(out) = chloride(out) + sulfate(in).
Identifier: GO:0160044
Parent terms: is a solute:inorganic anion antiporter activity; is a secondary active sulfate transmembrane transporter activity; is a chloride transmembrane transporter activity
Aspect: molecular function
Evidence codes: IEA electronic annotation

Genes annotated directly (1):
- SLC26A8 (solute carrier family 26 member 8): enables, IEA
